Organism: Dictyostelium discoideum
Source: Gene Ontology annotations
Aspect: biological process
Evidence codes: IBA biological aspect of ancestor; IMP mutant phenotype

Genes annotated directly (3):
- nhe1 (Na-H exchanger): acts upstream of or within, IMP PMID:15851518 | involved in, IBA
- rtoA (hypothetical protein): involved in, IMP (part of mitotic cell cycle) PMID:10747962
- vatM (vacuolar ATPase transmembrane subunit): acts upstream of or within, IMP PMID:11956322

Genes annotated directly: involved in, IBA (4):
patB DDB_G0273483 DDB_G0281877 DDB_G0273537

Further genes annotated to more specific terms (20):
abcG2 vatD-2 DDB_G0267948 DDB_G0292878 vatH pip5k3 phg1a lmpA DDB_G0283855 vatB DDB_G0288569 DDB_G0274723 abcG18 lvsB myoB racH vatD-1 dymA DDB_G0274331 DDB_G0283355

GO term: regulation of intracellular pH
Any process that modulates the internal pH of a cell, corresponding to a change in hydrogen ion concentration.
Identifier: GO:0051453
Synonyms: cell pH regulation; cellular hydrogen ion homeostasis; cellular pH regulation; pH regulation in cell; proton homeostasis; regulation of cell pH
Parent terms: is a regulation of pH; is a intracellular monoatomic cation homeostasis; is a regulation of biological quality
Child terms with annotated genes: intracellular pH reduction (17); intracellular pH elevation (6)
